microRNA set: FBXL20
Species: Homo sapiens
Database: miEAA, miRTarBase mature

microRNAs (71):
hsa-miR-378g, hsa-miR-2467-3p, hsa-miR-517-5p, hsa-miR-4768-5p, hsa-miR-17-3p, hsa-miR-942-5p, hsa-miR-1184, hsa-miR-3187-5p, hsa-miR-6817-3p, hsa-miR-6873-3p, hsa-miR-5691, hsa-miR-1251-5p, hsa-miR-4540, hsa-miR-1178-3p, hsa-miR-554, hsa-miR-4500, hsa-miR-7703, hsa-miR-4420, hsa-let-7g-5p, hsa-miR-6860, hsa-miR-216b-5p, hsa-miR-3925-3p, hsa-miR-125b-5p, hsa-miR-1208, hsa-miR-5189-5p,
hsa-miR-3194-3p, hsa-miR-195-5p, hsa-miR-7975, hsa-miR-3908, hsa-let-7b-5p, hsa-miR-4468, hsa-miR-26b-3p, hsa-let-7d-5p, hsa-miR-497-5p, hsa-miR-98-5p, hsa-miR-6793-3p, hsa-miR-624-5p, hsa-miR-6760-3p, hsa-miR-767-3p, hsa-miR-6838-5p, hsa-miR-6833-3p, hsa-miR-4762-5p, hsa-miR-181b-2-3p, hsa-miR-586, hsa-miR-424-5p, hsa-miR-7110-3p, hsa-miR-16-5p, hsa-miR-6838-3p, hsa-let-7c-5p, hsa-let-7i-5p,
hsa-miR-508-5p, hsa-let-7a-5p, hsa-miR-4458, hsa-miR-622, hsa-miR-15a-5p, hsa-miR-181b-3p, hsa-let-7e-5p, hsa-miR-4793-3p, hsa-miR-511-3p, hsa-miR-4684-5p, hsa-miR-3158-5p, hsa-miR-3678-3p, hsa-miR-1285-3p, hsa-miR-6805-3p, hsa-miR-4486, hsa-miR-612, hsa-miR-202-3p, hsa-miR-1205, hsa-let-7f-5p, hsa-miR-6818-5p, hsa-miR-15b-5p
